CFAP20 (Homo sapiens): relations recorded in MSigDB transcription factor motif sets

CFAP20 has its expression controlled by CBFA2T2; CBFA2T3; MYB; PAX8; POU3F2; RUNX1; SP1.